Organism: Dictyostelium discoideum
Source: Gene Ontology annotations
Aspect: biological process
Evidence codes: IBA biological aspect of ancestor; IEA electronic annotation

Genes annotated directly (2):
- snrpC (C2H2-type zinc finger-containing protein): involved in, IEA; IBA
- prpf39 (pre-mRNA processing factor 39): involved in, IBA

GO term: mRNA 5'-splice site recognition
Recognition of the intron 5'-splice site by components of the assembling spliceosome.
Identifier: GO:0000395
Synonyms: nuclear mRNA 5' splice site recognition; nuclear mRNA 5'-splice site recognition
Parent terms: is a mRNA splice site recognition; part of mRNA cis splicing, via spliceosome
